# PMC7299312-pgen.1008601.s017.xlsx-Endo IV DM DE association-Unnamed 2 DMPK

Organism: Homo sapiens
Source: Enrichr library Rummagene kinases
Set type: gene sets mined from supplementary tables of open-access papers
Resource: https://rummagene.com/

Genes (47):
ADGRB1, AEBP2, AGTPBP1, ATG2B, CENPW, DHRS9, DLG2, EEA1, EIF4A2, EPB41L5, GLCCI1, GPC3, GPR137B, GRAMD4, IQCB1, ITPR2, LRPAP1, MAGED1, NFIX, NMUR2, NRXN1, OR4A15, OR4A5, OR4A8, PCDHGA2,
PTPRN2, RALYL, RRBP1, RTL8A, RTL8B, RTL8C, SEMA5A, SERPINI2, SLC15A2, SMCO1, SPECC1L, SPG7, ST7L, STK36, TMPRSS2, TNK2, TRAF3, TUBGCP3, U2AF1, WNT5B, YAP1, ZC3H3

Study: PMC7299312
